# regulation of mRNA export from nucleus

Organism: Homo sapiens
Source: Gene Ontology annotations
Aspect: biological process
Evidence codes: IDA direct assay; IMP mutant phenotype

Any process that modulates the frequency, rate or extent of the directed movement of mRNA from the nucleus to the cytoplasm.

Genes annotated directly (8):
- IWS1 (interacts with SUPT6H, CTD assembly factor 1): involved in, IMP PMID:17234882
- AKAP8L (A-kinase anchoring protein 8 like): involved in, IDA PMID:11402034
- NSUN2 (NOP2/Sun RNA methyltransferase 2): involved in, IDA PMID:28418038
- WNK1 (WNK lysine deficient protein kinase 1): involved in, IDA PMID:29196535
- SETD2 (SET domain containing 2, histone lysine methyltransferase): involved in, IMP PMID:19141475
- HHEX (hematopoietically expressed homeobox): involved in, IDA PMID:12554669
- NEAT1 (nuclear paraspeckle assembly transcript 1): acts upstream of or within negative effect, IMP PMID:19716791
- ALKBH5 (alkB homolog 5, RNA demethylase): acts upstream of or within, IMP (part of spermatogenesis) PMID:23177736

Shown not to apply (1):
- TPR (translocated promoter region, nuclear basket protein): involved in, IMP PMID:22253824

Identifier: GO:0010793
Parent terms: is a regulation of RNA export from nucleus; is a regulation of ribonucleoprotein complex localization
Regulates: regulates mRNA export from nucleus
